Organism: Mus musculus
Source: Alliance of Genome Resources curated wild-type expression
Aspect: anatomical structure

Genes expressed here (10):
- Tsnax (translin-associated factor X): (TS23, RNA in situ) PMID:21267068
- Epha2 (Eph receptor A2): (TS15, RNA in situ) PMID:7918100
- Nrp1 (neuropilin 1): (TS19, immunohistochemistry) PMID:22025255
- Cdx4 (caudal type homeobox 4): (TS15, RNA in situ) PMID:12588859
- Rarb (retinoic acid receptor, beta): (TS17, RNA in situ) PMID:7720576
- Hoxd11 (homeobox D11): (TS15, RNA in situ) PMID:12588859
- Fgf8 (fibroblast growth factor 8): (TS15, RNA in situ) PMID:12588859
- Sar1a (secretion associated Ras related GTPase 1A): (TS23, RNA in situ) PMID:21267068
- Gdf11 (growth differentiation factor 11): (TS20, RNA in situ) PMID:10072786
- T (brachyury, T-box transcription factor T): (TS15, RNA in situ) PMID:12588859

Further genes annotated to more specific terms (166):
Msx3, Gcnt1, Adipor2, Grhl3, Riox2, Ehd3, Zic5, Dcun1d5, Tubg2, Isl2, Cntn2, Mdk, Rabggtb, Psma3, Mmgt1, Sfn, Pja2, Rheb, Sema5b, Lrrn1, Snrk, Sbf2, Sox2, Hoxb13, Tacc1,
Gli2, Hoxc13, Pnn, Cenpo, Hhip, Hes3, Hs6st1, Zfp184, Usp9x, Prkar1a, Cisd1, Pax3, Gpr161, Hes5, Htr2b, Gli1, Pcbp3, Or52e19b, Cep68, Rb1cc1, Npas3, Ccm2, Timeless, Ngly1, Emx2,
Foxd3, Rmp64, Mapk1ip1, Agk, Plxdc2, Lin28b, Ptf1a, Gbx2, Zfp772, Myog, Ipo13, Cabp4, Nkx1-2, Foxa1, Pcna, Cyp26a1, Ndufb11, Vcan, Reps1, Hes6, Gstm5, Ezh2, Sdc1, Trip4, Ptch1,
Sema3a, Fzd9, Ciapin1, Zfp40, Arhgap39, Ankmy2, Ahnak, Lypla2, Arxes1, Dlx5, Igdcc3, Pax6, Nxt1, Med25, Ppm1h, Ifrd1, Mid1ip1, Pou4f2, Cflar, Hoxd13, Rhbdl3, Shh, Mrps30, Epha1, S100a10,
Asns, Taf13, Efnb1, Arpp21, Zic2, Pex5, Fscn1, Daam2, Itga6, Ywhab, Med24, Alk, Gdnf, Wnt1, Rb1, Gli3, Sergef, Lrrc42, Shisa4, Zfp536, Utp4, Gadd45a, Hsd17b7, Snap91, Lin28a,
Armh4, Lingo2, Lrrtm4, Nefl, Nipal3, Rspo1, Bmerb1, Dusp6, Mcc, Sall1, Hoxc11, Dnajb6, Prmt1, Mecp2, Slc25a46, Fchsd2, Mab21l2, Cdx2, Tle4, Gad1, Kri1, Ifi44l, Mprip, Foxa2, Pimreg,
Atp6v1b1, Isl1, Scube3, Wasf3, Hoxd1, Hoxc12, Dbr1, Atp1a2, Nefm, Echdc2, Foxn2, Msh2, Abhd11, Msx1, Lad1, Slc35a3

Structure: tail nervous system
Identifier: EMAPA:16753
Parent terms: part of nervous system; part of tail
Child terms with annotated genes: tail central nervous system (99); tail peripheral nervous system (75)
